Compound: PD227449
Species: Homo sapiens
Database: Probes & Drugs

Targets (5):
- NPC1 (NPC intracellular cholesterol transporter 1): biochemical pActivity 5.45
- GBA1 (glucosylceramidase beta 1): biochemical pActivity 5.14
- TP53 (tumor protein p53): biochemical pActivity 5.0
- RAB9A (RAB9A, member RAS oncogene family): biochemical pActivity 5.6
- MAPT (microtubule associated protein tau): biochemical pActivity 5.45
